GDP-mannose biosynthesis
Mus musculus, MouseCyc, ConsensusPathDB

Genes (6):
Gpi1, Pmm2, Gmppa, Gmppb, Mpi, Pmm1
